Set: Hepatocyte growth factor receptor signaling
Species: Homo sapiens
Database: Harmonizome dataset WikiPathways Pathways 2024
Link: https://www.wikipathways.org/pathways/WP313.html
Set type: pathway
Association: protein-pathway associations from curated pathways
Measurement: association by literature curation

Genes (34):
- CRK (CRK proto-oncogene, adaptor protein)
- CRKL (CRK like proto-oncogene, adaptor protein)
- DOCK1 (dedicator of cytokinesis 1)
- ELK1 (ETS transcription factor ELK1)
- FOS (Fos proto-oncogene, AP-1 transcription factor subunit)
- GAB1 (GRB2 associated binding protein 1)
- GRB2 (growth factor receptor bound protein 2)
- HGF (hepatocyte growth factor)
- HRAS (HRas proto-oncogene, GTPase)
- ITGA1 (integrin subunit alpha 1)
- ITGB1 (integrin subunit beta 1)
- JUN (Jun proto-oncogene, AP-1 transcription factor subunit)
- MAP2K1 (mitogen-activated protein kinase kinase 1)
- MAP2K2 (mitogen-activated protein kinase kinase 2)
- MAP4K1 (mitogen-activated protein kinase kinase kinase kinase 1)
- MAPK1 (mitogen-activated protein kinase 1)
- MAPK3 (mitogen-activated protein kinase 3)
- MAPK8 (mitogen-activated protein kinase 8)
- MET (MET proto-oncogene, receptor tyrosine kinase)
- PAK1 (p21 (RAC1) activated kinase 1)
- PIK3CA (phosphatidylinositol-4,5-bisphosphate 3-kinase catalytic subunit alpha)
- PTEN (phosphatase and tensin homolog)
- PTK2 (protein tyrosine kinase 2)
- PTK2B (protein tyrosine kinase 2 beta)
- PTPN11 (protein tyrosine phosphatase non-receptor type 11)
- PXN (paxillin)
- RAF1 (Raf-1 proto-oncogene, serine/threonine kinase)
- RAP1A (RAP1A, member of RAS oncogene family)
- RAP1B (RAP1B, member of RAS oncogene family)
- RAPGEF1 (Rap guanine nucleotide exchange factor 1)
- RASA1 (RAS p21 protein activator 1)
- SOS1 (SOS Ras/Rac guanine nucleotide exchange factor 1)
- SRC (SRC proto-oncogene, non-receptor tyrosine kinase)
- STAT3 (signal transducer and activator of transcription 3)
